Microglia cells, Retina
Mus musculus, singleCellBase

Papers: Conditional deletion of Des1 in the Mouse retina does not impair the visual cycle in cones | Cell-Type-Specific Complement Expression in the Healthy and Diseased Retina | Comprehensive analysis of a Mouse model of spontaneous uveoretinitis using single-cell RNA sequencing | Single_cell RNA sequencing study of retinal immune regulators identified CD47 and CD59a expression in photoreceptors__mplications in subretinal immune regulation | Single-cell transcriptome analysis of the Akimba Mouse retina reveals cell-type-specific insights into the pathobiology of diabetic retinopathy
Tissue: Retina

Markers, PMID 30645148 (1):
Mpeg1

Markers, PMID 31775049 (4):
Aif1, Cx3cr1, Tmem119, Trem2

Markers, PMID 31843893 (8):
Serpine2 Crybb1 Tmem119 Csf1r Cx3cr1 P2ry12 Astn1 Rspo1

Markers, PMID 32166783 (10):
- B2m (beta-2 microglobulin)
- C1qa (complement component 1, q subcomponent, alpha polypeptide)
- C1qb (complement component 1, q subcomponent, beta polypeptide)
- C1qc (complement component 1, q subcomponent, C chain)
- Csf1r (colony stimulating factor 1 receptor)
- Ctss (cathepsin S)
- Cx3cr1 (C-X3-C motif chemokine receptor 1)
- Hexb (hexosaminidase B)
- P2ry12 (purinergic receptor P2Y, G-protein coupled 12)
- Tmem119 (transmembrane protein 119)

Markers, PMID 32734440 (15):
- Adora3 (adenosine A3 receptor)
- Bcl2a1a (B cell leukemia/lymphoma 2 related protein A1a)
- Cd74 (CD74 antigen (invariant polypeptide of major histocompatibility complex, class II antigen-associated))
- Crybb1 (crystallin, beta B1)
- Cx3cr1 (C-X3-C motif chemokine receptor 1)
- Gpr34 (G protein-coupled receptor 34)
- Hexb (hexosaminidase B)
- Mertk (MER proto-oncogene tyrosine kinase)
- Olfml3 (olfactomedin-like 3)
- P2ry12 (purinergic receptor P2Y, G-protein coupled 12)
- P2ry13 (purinergic receptor P2Y, G-protein coupled 13)
- Siglech (sialic acid binding Ig-like lectin H)
- Tmem119 (transmembrane protein 119)
- Trem2 (triggering receptor expressed on myeloid cells 2)
- Tyrobp (TYRO protein tyrosine kinase binding protein)

Markers, PMID 33326790 (2):
- P2ry12 (purinergic receptor P2Y, G-protein coupled 12)
- Tmem119 (transmembrane protein 119)
